# Peritonitis

Organism: Homo sapiens
Source: Harmonizome dataset HuGE Navigator Gene-Phenotype Associations
Set type: phenotype
Association: gene-phenotype associations by automated GWAS curation
Measurement: genetic association by text-mining

A gastrointestinal system disease that involves inflammation of the peritoneum resulting from perforation of the gastrointestinal tract, which produces immediate chemical inflammation followed shortly by infection from intestinal organisms. Peritonitis can also result from appendicitis, diverticulitis, strangulating intestinal obstruction, pancreatitis, pelvic inflammatory disease, mesenteric ischemia, intraperitoneal blood, barium, or peritoneo-systemic shunts, drains, and dialysis catheters in the peritoneal cavity. The symptoms include abdominal pain and tenderness, fever, fluid in the abdomen, nausea, vomiting and low urine output. (Human Disease Ontology, DOID_8283)

Genes (11):
- LEPR (leptin receptor)
- TLR2 (toll like receptor 2)
- MEFV (MEFV innate immunity regulator, pyrin)
- MBL2 (mannose binding lectin 2)
- NOD2 (nucleotide binding oligomerization domain containing 2)
- IL1RN (interleukin 1 receptor antagonist)
- CCL2 (C-C motif chemokine ligand 2)
- SERPINE1 (serpin family E member 1)
- IL1B (interleukin 1 beta)
- LEP (leptin)
- FCN2 (ficolin 2)
